integrin activation
Mus musculus, Gene Ontology annotations

The aggregation, arrangement and bonding together of an integrin, a heterodimeric adhesion receptor formed by the non-covalent association of particular alpha and beta subunits, that lead to the increased affinity of the integrin for its extracellular ligands.

Identifier: GO:0033622
Synonyms: integrin complex activation; integrin complex assembly
Parent terms: is a protein-containing complex assembly
Aspect: biological process
Evidence codes: IBA biological aspect of ancestor; IDA direct assay; IEA electronic annotation; IMP mutant phenotype; ISO sequence orthology; ISS sequence or structural similarity

Genes annotated directly (11):
- Col16a1 (collagen, type XVI, alpha 1): involved in, IEA; ISO
- Cx3cl1 (C-X3-C motif chemokine ligand 1): involved in, ISS; IEA; ISO
- Cxcl12 (C-X-C motif chemokine ligand 12): involved in, ISS; ISO
- Fermt2 (fermitin family member 2): involved in, IMP PMID:18483218; ISS; IEA; ISO
- Fermt3 (fermitin family member 3): involved in, IMP PMID:18278053; IMP PMID:19234461; ISS; IBA; 2 more
- Fn1 (fibronectin 1): involved in, IEA; ISO
- Itgb1bp1 (integrin beta 1 binding protein 1): involved in, IDA PMID:18227284; IEA; ISO
- Krit1 (KRIT1, ankyrin repeat containing): involved in, IEA; ISO
- Lrp12 (low density lipoprotein-related protein 12): acts upstream of or within, IMP PMID:37330909
- Mzb1 (marginal zone B and B1 cell-specific protein 1): involved in, IMP PMID:21093319
- Tln1 (talin 1): involved in, IMP PMID:20150896
